# small-subunit processome

Organism: Homo sapiens
Source: Harmonizome dataset GO Cellular Component Annotations 2023
Set type: cellular component
Association: gene-cellular component associations from curated gene annotations
Measurement: association by literature curation

A large ribonucleoprotein complex that is an early preribosomal complex. In S. cerevisiae, it has a size of 80S and consists of the 35S pre-rRNA, early-associating ribosomal proteins most of which are part of the small ribosomal subunit, the U3 snoRNA and associated proteins. (Gene Ontology, GO_0032040)

Genes (74):
NOC4L, DCAF13, RPS5, NOP14, RPS23, RPS7, NOP56, DHX37, DNTTIP2, RRP7A, RPS27, UTP18, UTP20, NGDN, RCL1, MRPS12, RPS6, TBL3, UTP4, RPS19, KRR1, IGF2BP3, HEATR1, RPS16, RPS14,
NAT10, PNO1, SNU13, RPS3A, UTP14C, UTP11, NOL7, RPS8, NOL6, XRCC5, UTP23, BMS1, DIMT1, FBL, RPS17, EXOSC10, UTP15, WDR43, FBLL1, RPS15A, SPPL2B, FCF1, UTP6, WDR46, PRKDC,
NOL10, MPHOSPH10, RPS13, WDR3, RPS28, RPS4X, PWP2, RPS24, WDR36, FSAF1, NOP58, WDR75, RPS11, LOC102724159, AATF, UTP14A, RPS19BP1, RPS9, UTP3, UTP25, EMG1, RRP9, RPS27A, PDCD11

Link: http://amigo.geneontology.org/amigo/term/GO:0032040
